Organism: Mus musculus
Source: Mouse Genome Informatics, Mammalian Phenotype annotations of single-gene genotypes

Genes whose perturbation gives this phenotype (27):
- Adcy3 (adenylate cyclase 3): Adcy3<tm1Drs>/Adcy3<+> PMID:11055432
- Adh7 (alcohol dehydrogenase 7 (class IV), mu or sigma polypeptide): Adh7<tm1Gdu>/Adh7<tm1Gdu> PMID:21075145
- Apoe (apolipoprotein E): Apoe<tm1Unc>/Apoe<tm1Unc> PMID:15033273
- Arb2a (ARB2 cotranscriptional regulator A): Arb2a<Tg(Tyr)TpNpin>/Arb2a<Tg(Tyr)TpNpin> PMID:29311329
- Atp6v0a4 (ATPase, H+ transporting, lysosomal V0 subunit A4): Atp6v0a4<tm1.1Fekf>/Atp6v0a4<tm1.1Fekf> PMID:22872862
- Bbs1 (Bardet-Biedl syndrome 1): Bbs1<tm1Vcs>/Bbs1<tm1Vcs> PMID:18032602
- Carns1 (carnosine synthase 1): Carns1<tm1.2Meck>/Carns1<tm1.2Meck> PMID:33040025
- Cetn2 (centrin 2): Cetn2<tm1.1Wbae>/Y PMID:24790208
- Chd7 (chromodomain helicase DNA binding protein 7): Chd7<Whi>/Chd7<+> PMID:19809474; Chd7<Gt(S20-7E1)Sor>/Chd7<+> PMID:19279158
- Chrna7 (cholinergic receptor, nicotinic, alpha polypeptide 7): Chrna7<tm1Bay>/Chrna7<tm1Bay> PMID:20713028; Chrna7<tm1Bay>/Chrna7<+> PMID:20713028
- Csf1r (colony stimulating factor 1 receptor): Csf1r<tm1Ers>/Csf1r<+> PMID:25497733
- Gfy (golgi-associated olfactory signaling regulator): Gfy<tm1Yyos>/Gfy<tm1Yyos> PMID:23926254
- Gjb4 (gap junction protein, beta 4): Gjb4<tm1Kwi>/Gjb4<tm1Kwi> PMID:17728008
- H2bc21 (H2B clustered histone 21): H2bc21<tm1Dlc>/H2bc21<tm1Dlc> PMID:23240083
- Magel2 (MAGE family member L2): Magel2<tm1Stw>/Magel2<+> PMID:19172181
- Nlgn3 (neuroligin 3): Nlgn3<tm1Bros>/Nlgn3<tm1Bros> PMID:19243448
- Npc1 (NPC intracellular cholesterol transporter 1): Npc1<m1N>/Npc1<m1N> PMID:24391715
- Nxnl2 (nucleoredoxin-like 2): Nxnl2<tm1.2Tlev>/Nxnl2<tm1.2Tlev> PMID:22343139
- Olfm1 (olfactomedin 1): Olfm1<tm1.1Lex>/Olfm1<tm1.1Lex> PMID:26107991
- Prune2 (prune homolog 2): Prune2<em1Tkgw>/Prune2<em1Tkgw> PMID:29571668
- Pten (phosphatase and tensin homolog): Pten<tm1.1Yxy>/Pten<tm1.1Yxy> PMID:31291551
- Ptprs (protein tyrosine phosphatase receptor type S): Ptprs<tm1Mtr>/Ptprs<tm1Mtr> PMID:10080191
- Slc18a2 (solute carrier family 18 (vesicular monoamine), member 2): Slc18a2<tm2Kmo>/Slc18a2<tm2Kmo> PMID:19553450
- Slc24a4 (solute carrier family 24 (sodium/potassium/calcium exchanger), member 4): Slc24a4<tm1.1Hazh>/Slc24a4<tm1.1Hazh> PMID:22057188
- Taar4 (trace amine-associated receptor 4): Taar4<tm3.1Tboz>/Taar4<tm3.1Tboz> PMID:23624375
- Tert (telomerase reverse transcriptase): Tert<tm2.1Rdp>/Tert<tm2.1Rdp> PMID:21113150
- Ttc8 (tetratricopeptide repeat domain 8): Ttc8<tm1Reed>/Ttc8<tm1Reed> PMID:21646512

Phenotype: impaired olfaction
reduced ability to detect odors
Identifier: MP:0008544
Synonyms: hyposmia; partial anosmia
Parent terms: is a abnormal olfaction
